Organism: Homo sapiens
Source: Gene Ontology annotations
Aspect: cellular component
Evidence codes: IBA biological aspect of ancestor; IEA electronic annotation

Genes annotated directly (4):
- C1QC (complement C1q C chain): is active in, IBA; IEA
- C1QA (complement C1q A chain): is active in, IEA
- CTNNA2 (catenin alpha 2): is active in, IEA
- C1QB (complement C1q B chain): is active in, IBA

Further genes annotated to more specific terms (5):
- AP2B1 (adaptor related protein complex 2 subunit beta 1)
- DNAJC6 (DnaJ heat shock protein family (Hsp40) member C6)
- AP2M1 (adaptor related protein complex 2 subunit mu 1)
- PICALM (phosphatidylinositol binding clathrin assembly protein)
- SNAP91 (synaptosome associated protein 91)

GO term: extrinsic component of presynaptic membrane
The component of the presynaptic membrane consisting of gene products and protein complexes that are loosely bound to one of its surfaces, but not integrated into the hydrophobic region.
Identifier: GO:0098888
Synonyms: extrinsic component of presynaptic plasma membrane
Parent terms: is a extrinsic component of synaptic membrane; part of presynaptic membrane
Child terms with annotated genes: extrinsic component of presynaptic endocytic zone membrane (5)
